# resistance to chemicals: increased ((S)-lactic acid)

Organism: Saccharomyces cerevisiae S288C
Source: Saccharomyces Genome Database phenotype annotations

Genes whose perturbation gives this phenotype (92):
- ACB1 (long-chain fatty acid transporter ACB1): null, systematic mutation set, YPD; pH 2.6 PMID:23290995
- ACE2 (DNA-binding transcription factor ACE2): null, systematic mutation set, YPD; pH 2.6 PMID:23290995
- ALY1 (Aly1p): null, systematic mutation set, YPD; pH 2.6 PMID:23290995
- ASH1 (DNA-binding transcription repressor ASH1): null, systematic mutation set, YPD; pH 2.6 PMID:23290995
- ATG22 (Atg22p): null, systematic mutation set, YPD; pH 2.6 PMID:23290995
- ATP4 (F1F0 ATP synthase subunit 4): null, systematic mutation set, YPD; pH 2.6 PMID:23290995
- AXL2 (Axl2p): null, systematic mutation set, YPD; pH 2.6 PMID:23290995
- BUD3 (Bud3p): null, systematic mutation set, YPD; pH 2.6 PMID:23290995
- BUD4 (Bud4p): null, systematic mutation set, YPD; pH 2.6 PMID:23290995
- CBF1 (Cbf1p): null, systematic mutation set, YPD; pH 2.6 PMID:23290995
- CDH1 (Cdh1p): null, systematic mutation set, YPD; pH 2.6 PMID:23290995
- CEX1 (COPI-interacting protein CEX1): null, systematic mutation set, YPD; pH 2.6 PMID:23290995
- CIS1 (Cis1p): null, systematic mutation set, YPD; pH 2.6 PMID:23290995
- CKA2 (casein kinase 2 catalytic subunit CKA2): null, systematic mutation set, YPD; pH 2.6 PMID:23290995
- CNL1 (Cnl1p): null, systematic mutation set, YPD; pH 2.6 PMID:23290995
- CTS1 (chitinase): null, systematic mutation set, YPD; pH 2.6 PMID:23290995
- CWC15 (U2-type spliceosomal complex subunit CWC15): null, systematic mutation set, YPD; pH 2.6 PMID:23290995
- CYK3 (Cyk3p): null, systematic mutation set, YPD; pH 2.6 PMID:23290995
- DIT1 (Dit1p): null, systematic mutation set, YPD; pH 2.6 PMID:23290995
- DSE2 (Dse2p): null, systematic mutation set, YPD; pH 2.6 PMID:23290995
- EAF3 (Eaf3p): null, systematic mutation set, YPD; pH 2.6 PMID:23290995
- EAF5 (Eaf5p): null, systematic mutation set, YPD; pH 2.6 PMID:23290995
- EAF6 (Eaf6p): null, systematic mutation set, YPD; pH 2.6 PMID:23290995
- EGT2 (Egt2p): null, systematic mutation set, YPD; pH 2.6 PMID:23290995
- ELO2 (fatty acid elongase ELO2): null, systematic mutation set, YPD; pH 2.6 PMID:23290995
- ENV7 (putative serine/threonine protein kinase ENV7): null, systematic mutation set, YPD; pH 2.6 PMID:23290995
- ERP2 (Erp2p): null, systematic mutation set, YPD; pH 2.6 PMID:23290995
- ERV25 (Erv25p): null, systematic mutation set, YPD; pH 2.6 PMID:23290995
- ETP1 (Etp1p): null, systematic mutation set, YPD; pH 2.6 PMID:23290995
- FMP49 (Fmp49p): null, systematic mutation set, YPD; pH 2.6 PMID:23290995
- FRE6 (putative ferric-chelate reductase): null, systematic mutation set, YPD; pH 2.6 PMID:23290995
- FRK1 (protein kinase FRK1): null, systematic mutation set, YPD; pH 2.6 PMID:23290995
- GDT1 (putative ribosome biosynthesis protein GDT1): null, systematic mutation set, YPD; pH 2.6 PMID:23290995
- GIS4 (Gis4p): null, systematic mutation set, YPD; pH 2.6 PMID:23290995
- GND1 (phosphogluconate dehydrogenase (decarboxylating) GND1): null, systematic mutation set, YPD; pH 2.6 PMID:23290995
- IRC8 (Irc8p): null, systematic mutation set, YPD; pH 2.6 PMID:23290995
- IRC9 (Irc9p): null, systematic mutation set, YPD; pH 2.6 PMID:23290995
- ISY1 (Isy1p): null, systematic mutation set, YPD; pH 2.6 PMID:23290995
- LDH1 (triacylglycerol lipase): null, systematic mutation set, YPD; pH 2.6 PMID:23290995
- LRG1 (GTPase-activating protein LRG1): null, systematic mutation set, YPD; pH 2.6 PMID:23290995
- MEI4 (Mei4p): null, systematic mutation set, YPD; pH 2.6 PMID:23290995
- MIY2 (ubiquitinyl hydrolase 1): null, systematic mutation set, YPD; pH 2.6 PMID:23290995
- MMS2 (E2 ubiquitin-conjugating protein MMS2): null, systematic mutation set, YPD; pH 2.6 PMID:23290995
- MNN2 (alpha-1,2-mannosyltransferase MNN2): null, systematic mutation set, YPD; pH 2.6 PMID:23290995
- MRN1 (Mrn1p): null, systematic mutation set, YPD; pH 2.6 PMID:23290995
- MSG5 (tyrosine/serine/threonine protein phosphatase MSG5): null, systematic mutation set, YPD; pH 2.6 PMID:23290995
- MVB12 (ubiquitin-binding ESCRT-I subunit protein MVB12): null, systematic mutation set, YPD; pH 2.6 PMID:23290995
- NBA1 (Nba1p): null, systematic mutation set, YPD; pH 2.6 PMID:23290995
- PSD2 (phosphatidylserine decarboxylase 2): null, systematic mutation set, YPD; pH 2.6 PMID:23290995
- PTC7 (type 2C protein phosphatase PTC7): null, systematic mutation set, YPD; pH 2.6 PMID:23290995
- RBD2 (putative rhomboid protease RBD2): null, systematic mutation set, YPD; pH 2.6 PMID:23290995
- RKR1 (ubiquitin-protein ligase RKR1): null, systematic mutation set, YPD; pH 2.6 PMID:23290995
- RUP1 (Rup1p): null, systematic mutation set, YPD; pH 2.6 PMID:23290995
- SCW11 (putative glucan endo-1,3-beta-D-glucosidase): null, systematic mutation set, YPD; pH 2.6 PMID:23290995
- SED1 (Sed1p): null, systematic mutation set, YPD; pH 2.6 PMID:23290995
- SEY1 (dynamin-like GTPase SEY1): null, systematic mutation set, YPD; pH 2.6 PMID:23290995
- SFL1 (Sfl1p): null, systematic mutation set, YPD; pH 2.6 PMID:23290995
- SHR5 (Shr5p): null, systematic mutation set, YPD; pH 2.6 PMID:23290995
- SIP5 (Sip5p): null, systematic mutation set, YPD; pH 2.6 PMID:23290995
- SIS2 (phosphopantothenoylcysteine decarboxylase complex subunit SIS2): null, systematic mutation set, YPD; pH 2.6 PMID:23290995
- SLP1 (Slp1p): null, systematic mutation set, YPD; pH 2.6 PMID:23290995
- SPO7 (Nem1-Spo7 phosphatase regulatory subunit SPO7): null, systematic mutation set, YPD; pH 2.6 PMID:23290995
- SRO9 (Sro9p): null, systematic mutation set, YPD; pH 2.6 PMID:23290995
- SVF1 (Svf1p): null, systematic mutation set, YPD; pH 2.6 PMID:23290995
- SYN8 (syntaxin): null, systematic mutation set, YPD; pH 2.6 PMID:23290995
- TCO89 (Tco89p): null, systematic mutation set, YPD; pH 2.6 PMID:23290995
- THI72 (thiamine transporter): null, systematic mutation set, YPD; pH 2.6 PMID:23290995
- TKL1 (transketolase TKL1): null, systematic mutation set, YPD; pH 2.6 PMID:23290995
- TOS6 (Tos6p): null, systematic mutation set, YPD; pH 2.6 PMID:23290995
- TRE1 (Tre1p): null, systematic mutation set, YPD; pH 2.6 PMID:23290995
- UBC13 (E2 ubiquitin-conjugating protein UBC13): null, systematic mutation set, YPD; pH 2.6 PMID:23290995
- UBP2 (ubiquitin-specific protease UBP2): null, systematic mutation set, YPD; pH 2.6 PMID:23290995
- URA5 (orotate phosphoribosyltransferase URA5): null, systematic mutation set, YPD; pH 2.6 PMID:23290995
- VAC17 (Vac17p): null, systematic mutation set, YPD; pH 2.6 PMID:23290995
- VPS62 (Vps62p): null, systematic mutation set, YPD; pH 2.6 PMID:23290995
- VPS70 (putative zinc metalloprotease): null, systematic mutation set, YPD; pH 2.6 PMID:23290995
- VPS74 (Vps74p): null, systematic mutation set, YPD; pH 2.6 PMID:23290995
- VTC3 (vacuolar transporter chaperone): null, systematic mutation set, YPD; pH 2.6 PMID:23290995
- YAF9 (YEATS domain-containing protein YAF9): null, systematic mutation set, YPD; pH 2.6 PMID:23290995
- YBR062C (uncharacterized protein): null, systematic mutation set, YPD; pH 2.6 PMID:23290995
- YHL017W (uncharacterized protein): null, systematic mutation set, YPD; pH 2.6 PMID:23290995
- YHR078W (uncharacterized protein): null, systematic mutation set, YPD; pH 2.6 PMID:23290995
- YIL141W: null, systematic mutation set, YPD; pH 2.6 PMID:23290995
- YKL063C (uncharacterized protein): null, systematic mutation set, YPD; pH 2.6 PMID:23290995
- YKR073C (uncharacterized protein): null, systematic mutation set, YPD; pH 2.6 PMID:23290995
- YMR294W-A: null, systematic mutation set, YPD; pH 2.6 PMID:23290995
- YND1 (apyrase): null, systematic mutation set, YPD; pH 2.6 PMID:23290995
- YNR005C: null, systematic mutation set, YPD; pH 2.6 PMID:23290995
- YOR139C: null, systematic mutation set, YPD; pH 2.6 PMID:23290995
- YOR289W (uncharacterized protein): null, systematic mutation set, YPD; pH 2.6 PMID:23290995
- YPL150W (non-specific serine/threonine protein kinase): null, systematic mutation set, YPD; pH 2.6 PMID:23290995
- ZRG8 (Zrg8p): null, systematic mutation set, YPD; pH 2.6 PMID:23290995

Parent terms: is a resistance to chemicals: increased
